Organism: Gallus gallus
Source: Gene Ontology annotations
Aspect: biological process
Evidence codes: IEA electronic annotation

Genes annotated directly: involved in, IEA (4):
- SLC45A1 (solute carrier family 45, member 1)
- SLC45A2 (solute carrier family 45 member 2)
- SLC45A3 (solute carrier family 45 member 3)
- SLC45A4 (solute carrier family 45 member 4)

GO term: sucrose transport
The directed movement of sucrose into, out of or within a cell, or between cells by means of some agent such as a transporter or pore. Sucrose is the disaccharide fructofuranosyl-glucopyranoside.
Identifier: GO:0015770
Parent terms: is a disaccharide transport
